OMIM Gene-Disease Associations
Organism: Homo sapiens
Source: Harmonizome
Disease- or phenotype-causing gene mutations for heritable human diseases or phenotypes curated from biomedical publications

## acropectorovertebral dysplasia
Genes: ACRPV

## isovaleric acidemia
An organic acidemia that disrupts or prevents normal metabolism of the branched-chain amino acid leucine. (Human Disease Ontology, DOID_14753)
Genes: IVD

## {intelligence qtl3}
Genes: INTLQ2, INTLQ3

## microvillus inclusion disease
Genes: MYO5B

## ornithine transcarbamylase deficiency
An urea cycle disorder that involves a mutated and ineffective form of the enzyme ornithine transcarbamylase. (Human Disease Ontology, DOID_9271)
Genes: OTC

## parkinsonism-dystonia, infantile
Genes: SLC6A3

## transcobalamin ii deficiency
A vitamin B12 deficiency that is characterized by a lack of vitamin B12 intestinal absorption resulting from a deficiency in the B12 transport protein TCII. (Human Disease Ontology, DOID_0050818)
Genes: TCN2

## hennekam lymphangiectasia-lymphedema syndrome 1
Genes: CCBE1

## masa syndrome
An X-linked disease characterized by hydrocephalus, spasticity of the lower limbs, adducted thumbs, aphasia, seizures, agenesis of the corpus callosum and intellectual disability in the mild to moderate range. (Human Disease Ontology, DOID_0060246)
Genes: L1CAM

## hypercalciuric hypercalcemia
Genes: CASR

## li-fraumeni syndrome 3
Genes: LFS3

## hypercalcemia, infantile
Genes: CYP24A1

## ?osteoporosis, involutional
Genes: VDR

## caudal regression syndrome
Genes: VANGL1

## langer mesomelic dysplasia
Langer mesomelic dysplasia (LMD) is characterized by severe disproportionate short stature with mesomelic and rhizomelic shortening of the upper and lower limbs. (Orphanet Rare Disease Ontology, Orphanet_2632)
Genes: SHOX

## [amp deaminase deficiency, erythrocytic]
Genes: AMPD3

## myxoid liposarcoma
OMIM mapping confirmed by DO. [SN]. (Human Disease Ontology, DOID_5363)
Genes: DDIT3

## odontohypophosphatasia
Genes: ALPL

## retinitis pigmentosa 36
Genes: PRCD

## parkes weber syndrome
Genes: RASA1

## apparent mineralocorticoid excess
Apparent mineralocorticoid excess (AME) is a rare form of pseudohyperaldosteronism characterized by very early-onset and severe hypertension, associated with low renin levels and hypoaldosteronism. (Orphanet Rare Disease Ontology, Orphanet_320)
Genes: HSD11B2

## hydrolethalus syndrome
An autosomal recessive disease characterized by mulitple fetal developmental defects including polydactyly and central nervous system malformations that results from a single amino acid mutation of D211G of the HYLS1 gene which plays a central role in cilia formation. (Human Disease Ontology, DOID_0050779)
Genes: HYLS1

## atopy
Genes: SPINK5

## polyhydramnios, megalencephaly, and symptomatic epilepsy
Genes: STRADA

## cataract 25
Genes: CTRCT25

## agammaglobulinemia 3
Genes: CD79A

## retinitis pigmentosa 47
Genes: SAG

## li-fraumeni syndrome
An autosomal dominant disease characterized by increases risk of developing several types of cancer, including breast cancer, osteosarcomata and soft tissue sarcomata. (Human Disease Ontology, DOID_3012)
Genes: CHEK2, TP53

## joubert syndrome 20
Genes: TMEM231

## dystonia 25
Genes: GNAL

